Organism: Homo sapiens
Source: Harmonizome dataset HMDB Metabolites of Enzymes
Set type: metabolite
Association: protein-metabolite associations by manual literature curation
Measurement: association by literature curation

Genes (34):
APOA1, APOA4, APOA5, APOB, APOC3, APOE, CD36, CEL, CES1, CETP, CPT1A, CPT1B, CPT2, DGAT1, DGAT2, LIPA, LIPC, LIPE, LIPF, LIPG, LPL, MGLL, MOGAT1, MOGAT2, MOGAT3,
MTTP, P4HB, PLB1, PNLIP, PNLIPRP1, PNLIPRP2, PNPLA3, PNPLA4, SLC27A1

Set: TG(20:3n6/22:6(4Z,7Z,10Z,13Z,16Z,19Z)/22:4(7Z,10Z,13Z,16Z))
Link: http://www.hmdb.ca/metabolites/HMDB53992
